GO term: GTPase activator activity
Species: Arabidopsis thaliana
Database: Gene Ontology annotations
Description: Binds to and increases the activity of a GTPase, an enzyme that catalyzes the hydrolysis of GTP.
Identifier: GO:0005096
Synonyms: GAP activity
Parent terms: is a enzyme activator activity; is a GTPase regulator activity
Aspect: molecular function
Evidence codes: IBA biological aspect of ancestor; IDA direct assay; IEA electronic annotation; ISS sequence or structural similarity

Genes annotated directly (8):
- AGD5 (ARF-GAP domain 5): enables, IDA PMID:19429787; IEA; IBA
- AT5G12150 (Rho GTPase activation protein (RhoGAP) with PH domain-containing protein): enables, IBA; ISS PMID:19108776
- AT5G19390 (Rho GTPase activation protein (RhoGAP) with PH domain-containing protein): enables, IBA; ISS PMID:19108776
- PLDALPHA1 (phospholipase D alpha 1): enables, IDA PMID:26935351
- REN1 (Rho GTPase activation protein (RhoGAP) with PH domain-containing protein): enables, IDA PMID:19108776; IBA
- RGS1 (REGULATOR OF G-PROTEIN SIGNALING 1): enables, IDA PMID:14500984; IDA PMID:15313574; IBA
- SFC (ARF GTPase-activating protein): enables, IDA PMID:15743878; IEA; IBA
- ZAC (Calcium-dependent ARF-type GTPase activating protein family): enables, IDA PMID:11202441; IEA; IBA

Genes annotated directly: enables, IBA (22):
- AT1G04830 (Ypt/Rab-GAP domain of gyp1p superfamily protein)
- AT1G05520 (Sec23/Sec24 protein transport family protein)
- AT2G19240 (Ypt/Rab-GAP domain of gyp1p superfamily protein)
- AT2G20440 (Ypt/Rab-GAP domain of gyp1p superfamily protein)
- AT2G21630 (Sec23/Sec24 protein transport family protein)
- AT2G30710 (Ypt/Rab-GAP domain of gyp1p superfamily protein)
- AT2G37290 (Ypt/Rab-GAP domain of gyp1p superfamily protein)
- AT2G39280 (Ypt/Rab-GAP domain of gyp1p superfamily protein)
- AT2G43490 (Ypt/Rab-GAP domain of gyp1p superfamily protein)
- AT3G23660 (Sec23/Sec24 protein transport family protein)
- AT3G55020 (Ypt/Rab-GAP domain of gyp1p superfamily protein)
- AT3G59570 (Ypt/Rab-GAP domain of gyp1p superfamily protein)
- AT4G01810 (Sec23/Sec24 protein transport family protein)
- AT4G13730 (Ypt/Rab-GAP domain of gyp1p superfamily protein)
- AT4G14160 (Sec23/Sec24 protein transport family protein)
- AT4G29950 (Ypt/Rab-GAP domain of gyp1p superfamily protein)
- AT5G24390 (Ypt/Rab-GAP domain of gyp1p superfamily protein)
- AT5G43670 (Sec23/Sec24 protein transport family protein)
- AT5G52580 (RabGAP/TBC domain-containing protein)
- AT5G53570 (Ypt/Rab-GAP domain of gyp1p superfamily protein)
- AT5G57210 (Ypt/Rab-GAP domain of gyp1p superfamily protein)
- DAW1 (Transducin/WD40 repeat-like superfamily protein)

Genes annotated directly: enables, IEA (20):
- AGD6 (ARF-GAP domain 6)
- AGD7 (ARF-GAP domain 7)
- AGD8 (ARF-GAP domain 8)
- AGD9 (ARF-GAP domain 9)
- AT1G08340 (Rho GTPase activating protein with PAK-box/P21-Rho-binding domain-containing protein)
- AT3G06000 (RNI-like superfamily protein)
- AT3G11490 (rac GTPase activating protein)
- AT4G03100 (Rho GTPase activating protein with PAK-box/P21-Rho-binding domain-containing protein)
- AT4G32630 (ArfGap/RecO-like zinc finger domain-containing protein)
- AT5G22400 (Rho GTPase activating protein with PAK-box/P21-Rho-binding domain-containing protein)
- AT5G55060 (Rab3 GTPase-activating protein catalytic subunit)
- AT5G58510 (Rab3 GTPase-activating protein catalytic protein)
- emb2004 (RNI-like superfamily protein)
- NIG (NSP (nuclear shuttle protein)-interacting GTPase)
- RANGAP1 (RAN GTPase activating protein 1)
- RANGAP2 (RAN GTPase activating protein 2)
- ROPGAP3 (Rho GTPase activating protein with PAK-box/P21-Rho-binding domain-containing protein)
- RPA (root and pollen arfgap)
- VPS9B (vacuolar protein sorting-associated 9A-like protein)
- ZIGA4 (ARF GAP-like zinc finger-containing protein ZIGA4)

Genes annotated directly: enables, IEA; IBA (7):
AGD2, AGD4, AGD15, AGD1, AGD13, TTN1, AT3G07940

Genes annotated directly: enables, ISS; IBA (11):
- AT1G23140 (Calcium-dependent lipid-binding (CaLB domain) family protein)
- AT1G48590 (Calcium-dependent lipid-binding (CaLB domain) family protein)
- AT1G66360 (Calcium-dependent lipid-binding (CaLB domain) family protein)
- AT1G70790 (Calcium-dependent lipid-binding (CaLB domain) family protein)
- AT1G70810 (Calcium-dependent lipid-binding (CaLB domain) family protein)
- AT1G73580 (Calcium-dependent lipid-binding (CaLB domain) family protein)
- AT2G01540 (Calcium-dependent lipid-binding (CaLB domain) family protein)
- AT5G37740 (Calcium-dependent lipid-binding (CaLB domain) family protein)
- AT5G47710 (Calcium-dependent lipid-binding (CaLB domain) family protein)
- C2 (Calcium-dependent lipid-binding (CaLB domain) family protein)
- EHB1 (Calcium-dependent lipid-binding (CaLB domain) family protein)
